Relations of Homo sapiens HYAL2 in curated interaction databases, through Pathway Commons

HYAL2 interacts with ADAMTS12 (BioGRID) [PMID 33961781]; ADGRE4P (BioGRID) [PMID 33961781]; ALPI (BioGRID) [PMID 33961781]; ALPP (BioGRID) [PMID 33961781]; APP (IntAct) [PMID 32814053]; ASIC4 (BioGRID) [PMID 33961781]; ATXN10 (IntAct) [PMID 32814053]; B3GAT3 (BioGRID) [PMID 33961781]; B3GNT3 (BioGRID) [PMID 33961781]; B4GAT1 (BioGRID) [PMID 33961781]; BRICD5 (BioGRID) [PMID 33961781]; BTNL2 (BioGRID) [PMID 33961781]; C1QB (BioGRID) [PMID 33961781]; C1orf54 (BioGRID) [PMID 33961781]; CD44 (IntAct) [PMID 25864644]; CEACAM8 (BioGRID) [PMID 33961781]; CFC1 (BioGRID) [PMID 33961781]; CLEC12B (BioGRID) [PMID 33961781]; CLEC2B (BioGRID) [PMID 33961781]; CLGN (BioGRID) [PMID 33961781]; CYSRT1 (IntAct/BioGRID) [PMID 32296183]; DCT (BioGRID) [PMID 33961781]; DHH (BioGRID) [PMID 33961781]; DNASE1L1 (BioGRID) [PMID 33961781]; DPEP1 (IntAct/BioGRID) [PMID 28514442, 33961781].
HYAL2 interacts with DPEP2 (IntAct/BioGRID) [PMID 26186194, 28514442, 33961781]; ECEL1 (BioGRID) [PMID 33961781]; FHL3 (IntAct/BioGRID) [PMID 25416956]; FSTL4 (BioGRID) [PMID 33961781]; FUT3 (IntAct/BioGRID) [PMID 28514442, 33961781]; GAA (BioGRID) [PMID 33961781]; GALNT10 (BioGRID) [PMID 33961781]; GFAP (IntAct) [PMID 32814053]; GGH (BioGRID) [PMID 33961781]; GXYLT1 (BioGRID) [PMID 33961781]; HLA-DQA1 (BioGRID) [PMID 33961781]; HLA-G (BioGRID) [PMID 33961781]; HTT (IntAct) [PMID 32814053]; IGFL3 (BioGRID) [PMID 33961781]; IL5RA (BioGRID) [PMID 33961781]; KLK15 (BioGRID) [PMID 33961781]; KLRC1 (BioGRID) [PMID 33961781]; KRT31 (IntAct/BioGRID) [PMID 32296183]; KRT34 (IntAct/BioGRID) [PMID 32296183]; KRTAP1-1 (IntAct/BioGRID) [PMID 32296183]; KRTAP10-3 (BioGRID) [PMID 25416956]; KRTAP3-2 (IntAct/BioGRID) [PMID 25416956]; KRTAP6-2 (IntAct/BioGRID) [PMID 32296183]; KRTAP6-3 (BioGRID) [PMID 32296183]; LGI1 (BioGRID) [PMID 33961781].
HYAL2 interacts with LIPG (BioGRID) [PMID 33961781]; LLCFC1 (BioGRID) [PMID 33961781]; LY86 (BioGRID) [PMID 33961781]; LYPD1 (BioGRID) [PMID 33961781]; LYPD4 (BioGRID) [PMID 33961781]; MFAP4 (BioGRID) [PMID 33961781]; MPPE1 (IntAct/BioGRID) [PMID 28514442]; MST1R (HPRD) [PMID 12676986]; NCEH1 (IntAct/BioGRID) [PMID 28514442]; NOS3 (IntAct) [PMID 32814053]; NXPH3 (BioGRID) [PMID 33961781]; PDGFRA (BioGRID) [PMID 33961781]; PELI2 (IntAct/BioGRID) [PMID 32296183]; POLH (BioGRID) [PMID 33961781]; PON2 (IntAct/BioGRID) [PMID 26186194, 28514442, 33961781]; PRG2 (BioGRID) [PMID 33961781]; PRSS8 (BioGRID) [PMID 33961781]; PSCA (BioGRID) [PMID 33961781]; PSEN1 (IntAct) [PMID 32814053]; PTCH1 (BioGRID) [PMID 33961781]; PTPRK (IntAct/BioGRID) [PMID 26186194, 28514442, 33961781]; SCGB2A2 (BioGRID) [PMID 33961781]; SDF2L1 (BioGRID) [PMID 33961781]; SFTPC (BioGRID) [PMID 33961781]; SLC39A5 (IntAct/BioGRID) [PMID 28514442, 33961781].
HYAL2 interacts with SLURP1 (BioGRID) [PMID 33961781]; SMAD2 (BioGRID) [PMID 27845895]; SMAD3 (BioGRID) [PMID 27845895]; SMAD4 (BioGRID) [PMID 27845895]; ST8SIA4 (IntAct/BioGRID) [PMID 28514442]; TAFAZZIN (IntAct/BioGRID) [PMID 26186194, 28514442, 33961781]; TAS1R2 (BioGRID) [PMID 33961781]; TAS1R3 (BioGRID) [PMID 33961781]; TCTN2 (IntAct/BioGRID) [PMID 28514442, 33961781]; TMEM106A (BioGRID) [PMID 33961781]; TMEM25 (BioGRID) [PMID 33961781]; TRIM54 (IntAct/BioGRID) [PMID 31391242]; TSPAN18 (BioGRID) [PMID 33961781]; WWOX (BioGRID) [PMID 27845895].